Organism: Homo sapiens
Source: Harmonizome dataset HMDB Metabolites of Enzymes
Set type: metabolite
Association: protein-metabolite associations by manual literature curation
Measurement: association by literature curation

Genes (34):
SLC27A1, LIPE, CPT1A, DGAT2, P4HB, MOGAT1, APOB, CD36, CPT2, LIPC, PNLIPRP2, MOGAT2, CES1, LIPF, PNLIPRP1, CPT1B, PNLIP, LIPG, MOGAT3, MTTP, APOE, CETP, MGLL, APOA1, PNPLA3,
CEL, PNPLA4, LPL, APOA4, APOC3, PLB1, DGAT1, LIPA, APOA5

Gene list: TG(18:3(9Z,12Z,15Z)/20:4(8Z,11Z,14Z,17Z)/22:5(7Z,10Z,13Z,16Z,19Z))
Link: http://www.hmdb.ca/metabolites/HMDB55327
